Narrow palate
Homo sapiens, Human Phenotype Ontology gene annotations

Width of the palate more than 2 SD below the mean (objective) or apparently decreased palatal width (subjective).

Identifier: HP:0000189
Synonyms: Decreased palatal width; Decreased transverse dimension of palate; Narrow roof of mouth
Parent terms: is a Abnormal palate morphology
Child terms with annotated genes: High, narrow palate (171)

Genes with this phenotype in their diseases (71):
- ESAM (endothelial cell adhesion molecule): neurodevelopmental disorder with intracranial hemorrhage, seizures, and spasticity (OMIM:620371, 3/3)
- SH3BP2 (SH3 domain binding protein 2): cherubism (OMIM:118400)
- RBSN (rabenosyn, RAB effector): Kariminejad neurodevelopmental syndrome (OMIM:620937, 3/3)
- TWIST1 (twist family bHLH transcription factor 1): Saethre-Chotzen syndrome (ORPHA:794, frequent); Saethre-Chotzen syndrome (OMIM:101400)
- RPS6KA3 (ribosomal protein S6 kinase A3): Coffin-Lowry syndrome (ORPHA:192, frequent); Coffin-Lowry syndrome (OMIM:303600)
- ELMO2 (engulfment and cell motility 2): Ramon syndrome (ORPHA:3019, very frequent)
- GPC3 (glypican 3): Simpson-Golabi-Behmel syndrome type 1 (OMIM:312870, 3/6)
- EP300 (EP300 lysine acetyltransferase): Rubinstein-Taybi syndrome due to CREBBP mutations (OMIM:180849, 3/3); Rubinstein-Taybi syndrome due to EP300 haploinsufficiency (ORPHA:353284, frequent); Rubinstein-Taybi syndrome due to EP300 haploinsufficiency (OMIM:613684)
- EFEMP1 (EGF-like fibulin extracellular matrix protein 1): cutis laxa, autosomal recessive, type 1d (OMIM:620780, 1/1)
- FBN1 (fibrillin 1): Weill-Marchesani syndrome 2, dominant (OMIM:608328); Marfan syndrome (OMIM:154700)
- GRIA3 (glutamate ionotropic receptor AMPA type subunit 3): X-linked intellectual disability due to GRIA3 mutations (ORPHA:364028, occasional)
- FBXO22 (F-box protein 22): Tayoun-Maawali syndrome (OMIM:621184, 4/12)
- FGFR3 (fibroblast growth factor receptor 3): Saethre-Chotzen syndrome (ORPHA:794, frequent)
- SLC25A12 (solute carrier family 25 member 12): developmental and epileptic encephalopathy, 39 (OMIM:612949, 1/2)
- AEBP1 (AE binding protein 1): Classical-like Ehlers-Danlos syndrome type 2 (ORPHA:536532, occasional)
- SETBP1 (SET binding protein 1): intellectual developmental disorder, autosomal dominant 29 (OMIM:616078)
- RUNX2 (RUNX family transcription factor 2): cleidocranial dysplasia 1 (OMIM:119600)
- HRAS (HRas proto-oncogene, GTPase): Costello syndrome (ORPHA:3071, very frequent)
- PTEN (phosphatase and tensin homolog): Bannayan-Riley-Ruvalcaba syndrome (ORPHA:109, occasional)
- HERC2 (HECT and RLD domain containing E3 ubiquitin protein ligase 2): developmental delay with autism spectrum disorder and gait instability (OMIM:615516)
- IL11RA (interleukin 11 receptor subunit alpha): craniosynostosis and dental anomalies (OMIM:614188, 1/2)
- TRPS1 (transcriptional repressor GATA binding 1): trichorhinophalangeal syndrome type I (OMIM:190350)
- RARS2 (arginyl-tRNA synthetase 2, mitochondrial): pontocerebellar hypoplasia type 6 (OMIM:611523)
- CTSK (cathepsin K): pycnodysostosis (OMIM:265800)
- CREBBP (CREB binding lysine acetyltransferase): Rubinstein-Taybi syndrome due to CREBBP mutations (OMIM:180849, 3/3); Rubinstein-Taybi syndrome due to 16p13.3 microdeletion (ORPHA:353281, frequent); Rubinstein-Taybi syndrome due to CREBBP mutations (ORPHA:353277, frequent)
- NEUROG1 (neurogenin 1): cranial dysinnervation disorder, congenital, with absent corneal reflex and developmental delay (OMIM:620469, 1/1)
- BRCA1 (BRCA1 DNA repair associated): Fanconi anemia, complementation group S (OMIM:617883)
- ADAMTS10 (ADAM metallopeptidase with thrombospondin type 1 motif 10): Weill-Marchesani syndrome 1 (OMIM:277600)
- SOX5 (SRY-box transcription factor 5): Developmental and speech delay due to SOX5 deficiency (ORPHA:313892, frequent)
- RNU4-2 (RNA, U4 small nuclear 2): neurodevelopmental disorder with hypotonia, brain anomalies, distinctive facies, and absent language (OMIM:620851, 7/11)
- HECTD4 (HECT domain E3 ubiquitin protein ligase 4): neurodevelopmental disorder with seizures, spasticity, and complete or partial agenesis of the corpus callosum (OMIM:620250, 1/7)
- ASCC3 (activating signal cointegrator 1 complex subunit 3): intellectual developmental disorder, autosomal recessive 81 (OMIM:620700, 1/11)
- ATXN7L3 (ataxin 7 like 3): Harel-Tora neurodevelopmental syndrome (OMIM:621377, 1/9)
- SKI (SKI proto-oncogene): Shprintzen-Goldberg syndrome (OMIM:182212)
- NEK9 (NIMA related kinase 9): NEK9-related lethal skeletal dysplasia (OMIM:617022, 1/4)
- CPT2 (carnitine palmitoyltransferase 2): carnitine palmitoyl transferase II deficiency, neonatal form (OMIM:608836)
- SLC25A46 (solute carrier family 25 member 46): neuropathy, hereditary motor and sensory, type 6B (OMIM:616505)
- FGFR2 (fibroblast growth factor receptor 2): Saethre-Chotzen syndrome (ORPHA:794, frequent); Cutis gyrata-acanthosis nigricans-craniosynostosis syndrome (ORPHA:1555, frequent); Beare-Stevenson cutis gyrata syndrome (OMIM:123790, 1/1); 4 more
- TBX2 (T-box transcription factor 2): vertebral anomalies and variable endocrine and T-cell dysfunction (OMIM:618223, 1/4)
- WNT7A (Wnt family member 7A): phocomelia, Schinzel type (OMIM:276820)
- SPTAN1 (spectrin alpha, non-erythrocytic 1): neuronopathy, distal hereditary motor, autosomal dominant 11 (OMIM:620528, 1/1)
- DVL1 (dishevelled segment polarity protein 1): autosomal dominant Robinow syndrome 1 (OMIM:180700)
- APC2 (APC regulator of Wnt signaling pathway 2): intellectual developmental disorder, autosomal recessive 74 (OMIM:617169, 1/1)
- MESD (mesoderm development LRP chaperone): osteogenesis imperfecta, type 20 (OMIM:618644, 1/5)
- ATP6V1B2 (ATPase H+ transporting V1 subunit B2): DOORS syndrome (ORPHA:79500, occasional)
- WNT5A (Wnt family member 5A): autosomal dominant Robinow syndrome 1 (OMIM:180700)
- TECR (trans-2,3-enoyl-CoA reductase): intellectual developmental disorder, autosomal recessive 14 (OMIM:614020, 3/4)
- CNTNAP1 (contactin associated protein 1): congenital hypomyelinating neuropathy 3 (OMIM:618186, 1/3)
- DPYSL5 (dihydropyrimidinase like 5): Ritscher-Schinzel syndrome 4 (OMIM:619435, 2/6)
- ZRSR2 (zinc finger CCCH-type, RNA binding motif and serine/arginine rich 2): orofaciodigital syndrome 21 (OMIM:301132, 2/8)
- KANSL1 (KAT8 regulatory NSL complex subunit 1): Koolen-de Vries syndrome (OMIM:610443, 11/22)
- ZFX (zinc finger protein X-linked): intellectual developmental disorder, X-linked, syndromic 37 (OMIM:301118, 1/18)
- RAB18 (RAB18, member RAS oncogene family): Warburg micro syndrome 3 (OMIM:614222)
- NAA10 (N-alpha-acetyltransferase 10, NatA catalytic subunit): Ogden syndrome (OMIM:300855, 4/8)
- SCNM1 (sodium channel modifier 1): orofaciodigital syndrome 19 (OMIM:620107, 3/4)
- MADD (MAP kinase activating death domain): deeah syndrome (OMIM:619004, 2/12)
- SLC35C1 (solute carrier family 35 member C1): Leukocyte adhesion deficiency type II (ORPHA:99843, occasional)
- NSD1 (nuclear receptor binding SET domain protein 1): Sotos syndrome (OMIM:117550)
- PSMD12 (proteasome 26S subunit, non-ATPase 12): Stankiewicz-Isidor syndrome (OMIM:617516, 3/3)
- ROR2 (ROR family WNT receptor 2): autosomal recessive Robinow syndrome (OMIM:268310, 7/17)
- CCBE1 (collagen and calcium binding EGF domains 1): Hennekam lymphangiectasia-lymphedema syndrome 1 (OMIM:235510)
- UBR5 (ubiquitin protein ligase E3 component n-recognin 5): neurodevelopmental disorder with speech delay and behavioral abnormalities (OMIM:621372, 1/1)
- MEGF8 (multiple EGF like domains 8): MEGF8-related Carpenter syndrome (OMIM:614976, 2/5)
- MED12 (mediator complex subunit 12): FG syndrome 1 (OMIM:305450)
- VPS13B (vacuolar protein sorting 13 homolog B): Cohen syndrome (OMIM:216550, 1/1)
- ASXL1 (ASXL transcriptional regulator 1): Bohring-Opitz syndrome (OMIM:605039)
- FLNA (filamin A): FLNA-related X-linked myxomatous valvular dysplasia (ORPHA:555877, occasional)
- TBC1D24 (TBC1 domain family member 24): DOORS syndrome (ORPHA:79500, occasional)
- INTS11 (integrator complex subunit 11): neurodevelopmental disorder with motor and language delay, ocular defects, and brain abnormalities (OMIM:620428, 1/1)
- OCRL (OCRL inositol polyphosphate-5-phosphatase): Oculocerebrorenal syndrome of Lowe (ORPHA:534, occasional)
- PRUNE1 (prune exopolyphosphatase 1): neurodevelopmental disorder with microcephaly, hypotonia, and variable brain anomalies (OMIM:617481, very rare)

Further genes annotated to more specific terms (153):
AARS1, ABCC6, ABCD3, ACTA1, ACTA2, ADNP, AFF4, AMER1, ANTXR1, APC, ARID2, ARL6, ASXL3, ATN1, ATP7A, BBS1, BCOR, BCR, BMPR1A, BRAF, CARS1, CCDC22, CCDC28B, CDC45, CDC6,
CDK10, CDT1, CHD6, CNTN1, COL11A1, COL12A1, COL3A1, COPB1, CRKL, CTNNB1, DBR1, DDX59, DHRS3, DIS3L2, DPM1, DST, DVL3, EFEMP2, ELN, ERCC2, ERCC3, ERMARD, FGFR1, FIG4, FOXE3,
FOXP2, FZD2, GIPC1, GMNN, GNE, GPC4, GRB10, GTF2E2, GTF2H5, GTF3C3, H4C5, HECW2, HEY2, HNRNPK, HPGD, IFT122, INTU, IPO8, JKAMP, KCNK9, KDM6A, KIF26A, KLHL41, KMT2D, LOX,
LRP12, LRP4, MAP2K1, MAP3K7, MAPK1, MARS1, MAT2A, MCM3AP, MED12L, MED25, MFAP5, MPLKIP, MUSK, MYH11, MYLK, MYMX, NDUFAF6, NEB, NHS, NONO, NOTCH2NLC, NOTCH3, NUTM2B-AS1, ORC1, ORC4,
ORC6, PCDHGC4, PCLO, PEX1, PEX5, PIEZO2, PIGA, PIGT, PLOD1, POR, PRKG1, PTDSS1, PTPN11, RECQL4, RET, RILPL1, RNF113A, SCARF2, SIN3A, SLC25A24, SLC6A1, SLC6A11, SLC6A17, SLCO2A1, SMAD2,
SMAD3, SMAD4, SMARCA2, SMG9, SMS, SPEN, SPOUT1, SPRED1, SPRED2, SPTBN1, TAF1, TAOK1, TARS1, TBC1D32, TBCK, TBX1, TCTN3, TGFB2, TGFB3, TGFBR1, TGFBR2, THSD4, TPM3, UBE3B, UFC1,
VAC14, VPS35L, WASHC5
